Organism: Homo sapiens
Source: miEAA, miRBase Seed family mature

microRNAs (2):
- hsa-miR-221-3p
- hsa-miR-222-3p

microRNA set: GCUACAU
